# nf-kappab p50/p65 complex

Organism: Homo sapiens
Source: Harmonizome dataset COMPARTMENTS Text-mining Protein Localization Evidence Scores
Set type: cellular component
Association: protein-cellular component associations from automated text-mining of biomedical literature
Measurement: association by text-mining

A heterodimer of NF-kappa B p50 and p65 subunits. (Gene Ontology, GO_0035525)

Genes (44):
REL, NFKBIA, FGF16, RELA, RELB, NFKBIB, IL1B, TNF, SH2B3, NFKBIE, TAB1, TCL1A, CD40, BIRC3, STAT6, ALCAM, ACOT1, TFF3, KLRA1P, BCL3, ATF2, ANK1, ICAM1, MALT1, JUN,
PTN, MYLK3, IL10, CEBPB, SLC5A5, ADRB1, TSHR, PRLR, CXCL1, CSN2, RBPJ, BIRC2, CD86, CTSA, IFNB1, TLR4, NFAT5, IKBKB, TGFB1
